# ZNF343 (zinc finger protein 343)

Organism: Homo sapiens
Source: ChEA3, GTEx co-expression library
Content: the 300 genes whose expression follows the factor's most closely across GTEx samples

Co-expressed genes (300):
EVC2, SEC24B, SMAD5, FOXJ2, THUMPD2, SMAD4, TULP3, ARNT, TAF1, NGDN, INO80, CAPN7, ZNF354B, FBXL12, WDR70, ZNF791, ATF7, RNF217, MID2, NOM1, DHX38, IMMP2L, TMEM43, PHC3, STAG1,
NUP54, MED13L, CWC22, ZNF354C, ZNF383, RIC1, PLEKHB2, KIF21B, SHPRH, PIAS3, ZBTB8A, FNBP4, TEAD3, RPS6KB1, CNOT12, RAB11FIP4, ESYT2, ZNF17, FTX, AKAP8, DVL3, AP4E1, ADORA1, LINC01265, ADAMTS9-AS2,
ZNF649, RELA, PTPN14, MAML1, PRP4K, YAP1, SRSF4, LAMC1-AS1, FOXN3, TRMT44, DHX29, STK3, WHAMM, ZKSCAN8, UBE2Q2P1, TMEM109, ZNF665, LSM14A, EIF2B1, DTWD1, NAA25, GPR27, C18orf32, MTR, FAM169A,
LATS1, RYK, SPEN, NR4A2, INO80D, RAB4B, SETBP1, STK32C, ZNF558, CALCOCO1, GON4L, ZNF12, ZC3H7A, ARID5B, KLF9, GTF2IRD2B, PHYHIPL, ABL1, ZXDA, PBRM1, HMOX2, UHRF2, ZNF347, CCM2, KRR1,
GLUD1P3, CDK5, ZZZ3, ATP6V1F, DDX19A, BMP1, CRTC3, ZNF322, PUS7, ARID1B, ZNF16, CDYL, DNAJC5, NOL8, YWHAE, ASRGL1, PRXL2B, SERP2, SARAF, PSME3IP1, PM20D2, SMARCE1, ARL6IP1, DENND6A, ZCCHC8,
SELENOT, KBTBD11, BTF3, NICOL1, EPC1, SNX33, CTNND2, EIPR1, ARF3, LENG8-AS1, CTNNA2, PITRM1-AS1, AIRIM, TSTD2, OSBPL5, AFF4, DDX50, SUN1, TAS2R20, EMSY, DISP3, BCL9L, PTPRN2, CEP89, ATF4,
KLHL20, TRIP10, MTAP, NUDT16L1, GTF2IRD2, MRO, MBNL1, RHBDF1, PDE6D, PCYT1B, FOXJ3, EEA1, SCAF8, MIEN1, KCTD9, NR2C2AP, ERCC6L2, MRPL28, ZSCAN21, ZNF654, TAS2R5, SPATA2, PUM1, COPZ2, LINC01376,
NFX1, ZNF7, SMC5, KCNAB2, SLC4A7, TRPM2, CHD9, CMC2, ABHD8, HIPK3, WRN, PIK3CA, BAIAP2-DT, FOXO3, RNFT2, ATL3, COX6A1, PPP2R2B, CLCN3, GRIK4, DVL2, ZNF70, ENKUR, DDX46, ZBTB16,
PRIMPOL, PRDX5, ABAT, NAA38, HCN2, TMEM229A, PIN1, ZNF773, LANCL2, CSMD1, THOC2, COPE, GPATCH1, SCD5, INPP5B, ADPRM, BSCL2, BTAF1, ANO6, ATP6V1D, RAB34, CDIP1, ZNF34, DZIP1L, TCF7L1,
TTC23, NIPBL, SETD7, SYDE1, NFIC, ALKBH2, SIX5, SH3GL3, CNOT2, TTC21B, PPRC1, TTC32, PCGF6, RINT1, SLC12A4, OMG, CASP8AP2, ARHGAP10, CWF19L2, ZNF32-AS2, KIAA0319, RBMS3, CAVIN1, SNTG1, FBXO2,
SETMAR, FHIP2A, KIF7, ACBD5, ATP5IF1, SLC15A2, RRP8, RBPMS, ASPNAT, WNT7A, JAKMIP1, FBXL19, DYNLL2, ABR, PITPNM1, BAALC, PDXK, ZNF502, SYT16, AMOTL1, HAR1B, LATS2, ELFN2, PRKCZ, MARVELD1,
ASTN1, NCK1, NRG3, ADAP1, SENP6, PNMA3, ZNF234, EVA1C, AEBP2, AIFM3, IQCE, MAPK10, ZCCHC4, PARD3B, KCNIP1, ITM2C, FOXG1, VPS13B, KLHL2, GNAO1, SMIM45, MTX3, LIN28B-AS1, CSMD3, BICRA
